# phenylalanyl-tRNA aminoacylation

Organism: Canis lupus familiaris
Source: Gene Ontology annotations
Aspect: biological process
Evidence codes: IBA biological aspect of ancestor; IEA electronic annotation

The process of coupling phenylalanine to phenylalanyl-tRNA, catalyzed by phenylalanyl-tRNA synthetase. The phenylalanyl-tRNA synthetase is a class-II synthetase. However, unlike other class II enzymes, The activated amino acid is transferred to the 2'-OH group of a phenylalanine-accepting tRNA. The 2'-O-aminoacyl-tRNA will ultimately migrate to the 3' position via transesterification.

Genes annotated directly (1):
- LOC119881735 (phenylalanine--tRNA ligase beta subunit): involved in, IEA; IBA

Genes annotated directly: involved in, IEA (5):
- FARS2 (phenylalanyl-tRNA synthetase 2, mitochondrial)
- FARSA (phenylalanyl-tRNA synthetase subunit alpha)
- LRRC47 (leucine rich repeat containing 47)
- A0A8I3NA09
- A0A8I3RZY9

Identifier: GO:0006432
Parent terms: is a tRNA aminoacylation for protein translation
